roof of mouth development
Mus musculus, Gene Ontology annotations

The biological process whose specific outcome is the progression of the roof of the mouth from an initial condition to its mature state. This process begins with the formation of the structure and ends with the mature structure. The roof of the mouth is the partition that separates the nasal and oral cavities.

Identifier: GO:0060021
Synonyms: palatum development
Parent terms: is a animal gross anatomical part developmental process
Child terms with annotated genes: secondary palate development (28); primary palate development (4)
Aspect: biological process
Evidence codes: IEA electronic annotation; IGI genetic interaction; IMP mutant phenotype; ISO sequence orthology; ISS sequence or structural similarity

Genes annotated directly (82):
- Alx1 (ALX homeobox 1): acts upstream of or within, IGI with Alx4 (results in development of secondary palate) PMID:9847249
- Foxe1 (forkhead box E1): acts upstream of or within, IMP PMID:22304410 | involved in, IMP PMID:21177256
- Lrp6 (low density lipoprotein receptor-related protein 6): acts upstream of or within, IMP (results in development of secondary palate) PMID:19653321; IMP (results in development of palatal shelf) PMID:19700620
- Dhrs3 (dehydrogenase/reductase 3): acts upstream of or within, IMP (results in development of palatal shelf) PMID:24005908
- Osr2 (odd-skipped related 2): involved in, IMP PMID:19389375; IEA
- Plekha1 (pleckstrin homology domain containing A1): acts upstream of or within, IMP (results in development of secondary palate) PMID:17143286
- Bnc2 (basonuclin zinc finger protein 2): acts upstream of or within, IMP (results in development of secondary palate) PMID:19706529
- Sgpl1 (sphingosine phosphate lyase 1): acts upstream of or within, IMP PMID:17143286
- Ephb3 (Eph receptor B3): involved in, IMP PMID:8947026
- Tgfbr1 (transforming growth factor, beta receptor I): acts upstream of or within, IMP (results in development of primary palate) PMID:16806156; IGI with Acvr2b PMID:16845371
- Bmpr1a (bone morphogenetic protein receptor, type 1A): acts upstream of or within, IMP (results in development of palatal shelf) PMID:15716346
- Cplane1 (ciliogenesis and planar polarity effector 1): acts upstream of or within, IMP (occurs in primary palate) PMID:25877302
- Foxf2 (forkhead box F2): involved in, IEA; ISO
- Pdgfra (platelet derived growth factor receptor, alpha polypeptide): acts upstream of or within, IMP (results in development of secondary palate) PMID:17143286
- Col11a2 (collagen, type XI, alpha 2): involved in, ISO
- Pygo2 (pygopus 2): acts upstream of or within, IMP (results in development of secondary palate) PMID:17425782
- Tcf21 (transcription factor 21): involved in, IGI with Msc PMID:12493912
- Sumo1 (small ubiquitin-like modifier 1): involved in, IMP PMID:16990542
- Wnt9b (WNT family member 9B): acts upstream of or within, IMP PMID:16054034
- Insig2 (insulin induced gene 2): acts upstream of or within, IGI with Insig1 PMID:16955138
- Csrnp1 (cysteine-serine-rich nuclear protein 1): acts upstream of or within, IMP (results in development of secondary palate) PMID:17143286
- Snai2 (snail family zinc finger 2): acts upstream of or within, IGI with Snai1 (results in development of palatal shelf) PMID:17376812; IMP (results in development of palatal shelf) PMID:17376812
- Tbx2 (T-box 2): acts upstream of or within, IGI with Tbx3 (results in development of secondary palate) PMID:19769959; IMP (results in development of palatal shelf mesenchyme) PMID:19769959
- Men1 (multiple endocrine neoplasia 1): acts upstream of or within, IMP (results in development of palatal shelf) PMID:17927973
- Snai1 (snail family zinc finger 1): acts upstream of or within, IGI with Snai2 (results in development of palatal shelf) PMID:17376812
- Gli3 (GLI-Kruppel family member GLI3): acts upstream of or within, IMP (results in development of palatal shelf) PMID:18816854
- Zfp950 (zinc finger protein 950): acts upstream of or within, IMP PMID:17143286
- Vax1 (ventral anterior homeobox 1): acts upstream of or within, IMP (results in development of secondary palate) PMID:10601035
- Chd7 (chromodomain helicase DNA binding protein 7): acts upstream of or within, IMP (results in development of primary palate) PMID:16207732 | involved in, IEA
- Wfikkn1 (WAP, FS, Ig, KU, and NTR-containing protein 1): acts upstream of or within, IGI with Gdf11 PMID:24019467 | involved in, IEA
- Prdm16 (PR domain containing 16): acts upstream of or within, IMP (results in development of primary palate) PMID:20007998
- Ift172 (intraflagellar transport 172): acts upstream of or within, IMP (occurs in secondary palate) PMID:21653639
- Cdk20 (cyclin dependent kinase 20): acts upstream of or within, IMP (occurs in embryo) PMID:28817564
- Bcor (BCL6 interacting corepressor): involved in, IEA; ISO
- Gas1 (growth arrest specific 1): acts upstream of or within, IMP (results in development of secondary palate) PMID:17525797
- Tfap2a (transcription factor AP-2, alpha): involved in, ISS; ISO
- Osr1 (odd-skipped related transcription factor 1): involved in, IGI with Osr2 PMID:19389375; IEA
- Asph (aspartate-beta-hydroxylase): acts upstream of or within, IMP (results in development of secondary palate) PMID:11773073
- Dlx5 (distal-less homeobox 5): acts upstream of or within, IMP (results in development of palatal shelf) PMID:16330189; IGI with Dlx6 (results in development of secondary palate) PMID:17420000; IGI with Mef2c (results in development of secondary palate) PMID:17420000
- Hand2 (heart and neural crest derivatives expressed 2): acts upstream of or within, IMP PMID:17531968; IMP (results in development of palatal shelf) PMID:19341725
- Anp32b (acidic nuclear phosphoprotein 32 family member B): acts upstream of or within, IMP (results in development of secondary palate) PMID:21636789
- Meox2 (mesenchyme homeobox 2): acts upstream of or within, IMP (results in development of palatal shelf) PMID:16284941
- Tmem107 (transmembrane protein 107): acts upstream of or within, IMP (occurs in palatal shelf) PMID:28954202
- Fuz (fuzzy planar cell polarity protein): acts upstream of or within, IMP PMID:27158779
- Intu (inturned planar cell polarity protein): involved in, IEA
- Satb2 (special AT-rich sequence binding protein 2): acts upstream of or within, IMP (results in development of palatal shelf) PMID:16751105; IMP (results in development of palatal shelf) PMID:16960803
- Insig1 (insulin induced gene 1): acts upstream of or within, IGI with Insig2 PMID:16955138
- Pds5a (PDS5 cohesin associated factor A): acts upstream of or within, IMP PMID:19412548
- Wfikkn2 (WAP, follistatin/kazal, immunoglobulin, kunitz and netrin domain containing 2): acts upstream of or within, IGI with Gdf11 PMID:24019467 | involved in, IEA
- Wdpcp (WD repeat containing planar cell polarity effector): acts upstream of or within, IMP PMID:24302887; IMP PMID:27158779 | involved in, IEA
- Tgfb3 (transforming growth factor, beta 3): acts upstream of or within, IMP PMID:16245336
- Alx4 (aristaless-like homeobox 4): acts upstream of or within, IGI with Alx1 (results in development of secondary palate) PMID:9847249
- Col2a1 (collagen, type II, alpha 1): acts upstream of or within, IMP (results in development of secondary palate) PMID:7276808
- Mef2c (myocyte enhancer factor 2C): acts upstream of or within, IGI with Dlx5 (results in development of secondary palate) PMID:17420000; IGI with Dlx6 (results in development of secondary palate) PMID:17420000
- Pak1ip1 (PAK1 interacting protein 1): acts upstream of or within, IMP PMID:23935987
- Inhba (inhibin beta-A): involved in, ISS; IEA; ISO
- Tbc1d32 (TBC1 domain family, member 32): acts upstream of or within, IMP PMID:28817564
- Ski (ski proto-oncogene): acts upstream of or within, IMP (results in development of secondary palate) PMID:11731796
- Fras1 (Fraser extracellular matrix complex subunit 1): acts upstream of or within, IMP PMID:23469164
- Dlx6 (distal-less homeobox 6): acts upstream of or within, IGI with Dlx5 (results in development of secondary palate) PMID:17420000; IGI with Mef2c (results in development of secondary palate) PMID:17420000
- Ankrd11 (ankyrin repeat domain 11): acts upstream of or within, IMP PMID:33996804
- Tiparp (TCDD-inducible poly(ADP-ribose) polymerase): acts upstream of or within, IMP PMID:17143286
- Pkdcc (protein kinase domain containing, cytoplasmic): involved in, IMP PMID:19097194; IMP PMID:19465597
- Loxl3 (lysyl oxidase-like 3): involved in, IMP PMID:26307084
- Msc (musculin): involved in, IGI with Tcf21 PMID:12493912
- Schip1 (schwannomin interacting protein 1): acts upstream of or within, IMP (results in development of secondary palate) PMID:17143286
- Sos1 (SOS Ras/Rac guanine nucleotide exchange factor 1): acts upstream of or within, IMP PMID:9030684
- Arid5b (AT-rich interaction domain 5B): acts upstream of or within, IMP PMID:17143286
- Irf6 (interferon regulatory factor 6): acts upstream of or within, IMP PMID:19439425; IMP PMID:21515572
- Shh (sonic hedgehog signaling molecule): acts upstream of or within, IMP PMID:19304890
- Tbx3 (T-box 3): acts upstream of or within, IGI with Tbx2 (results in development of secondary palate) PMID:19769959
- Tgfbr3 (transforming growth factor, beta receptor III): acts upstream of or within, IMP (results in development of palatal shelf) PMID:25382630
- Gabrb3 (GABRB3, gamma-aminobutyric acid type A receptor subunit beta 3): involved in, IMP PMID:9108119
- Tgfbr2 (transforming growth factor, beta receptor II): involved in, IEA; ISO
- Nprl3 (nitrogen permease regulator-like 3): acts upstream of or within, IMP PMID:22538705
- B3glct (beta-3-glucosyltransferase): acts upstream of or within, IMP PMID:31600785
- Gdf11 (growth differentiation factor 11): acts upstream of or within, IGI with Wfikkn2 PMID:24019467
- Acvr2b (activin receptor IIB): acts upstream of or within, IGI with Tgfbr1 PMID:16845371; IMP PMID:16845371
- Prrx1 (paired related homeobox 1): acts upstream of or within, IMP (results in development of secondary palate) PMID:7758948
- Ephb2 (Eph receptor B2): involved in, IMP PMID:8947026
- Wnt11 (WNT family member 11): acts upstream of or within, IMP PMID:18191119
- Msx1 (msh homeobox 1): acts upstream of or within, IMP (results in development of palatal shelf) PMID:16330189 | involved in, IMP PMID:7914451

Further genes annotated to more specific terms (22):
Arl15, Bbs7, Dlg1, Fzd1, Fzd2, Ift88, Itgb6, Itgb8, Jag2, Lef1, Lrrc32, Mmp25, Smad2, Smad4, Sox11, Tbx1, Tgfb2, Tshz1, Wnt3a, Wnt5a, Wnt7a, Wnt8a
